Organism: Homo sapiens
Source: Harmonizome dataset HMDB Metabolites of Enzymes
Set type: metabolite
Association: protein-metabolite associations by manual literature curation
Measurement: association by literature curation

Genes (34):
- APOA1 (apolipoprotein A1)
- APOA4 (apolipoprotein A4)
- APOA5 (apolipoprotein A5)
- APOB (apolipoprotein B)
- APOC3 (apolipoprotein C3)
- APOE (apolipoprotein E)
- CD36 (CD36 molecule (CD36 blood group))
- CEL (carboxyl ester lipase)
- CES1 (carboxylesterase 1)
- CETP (cholesteryl ester transfer protein)
- CPT1A (carnitine palmitoyltransferase 1A)
- CPT1B (carnitine palmitoyltransferase 1B)
- CPT2 (carnitine palmitoyltransferase 2)
- DGAT1 (diacylglycerol O-acyltransferase 1)
- DGAT2 (diacylglycerol O-acyltransferase 2)
- LIPA (lipase A, lysosomal acid type)
- LIPC (lipase C, hepatic type)
- LIPE (lipase E, hormone sensitive type)
- LIPF (lipase F, gastric type)
- LIPG (lipase G, endothelial type)
- LPL (lipoprotein lipase)
- MGLL (monoglyceride lipase)
- MOGAT1 (monoacylglycerol O-acyltransferase 1)
- MOGAT2 (monoacylglycerol O-acyltransferase 2)
- MOGAT3 (monoacylglycerol O-acyltransferase 3)
- MTTP (microsomal triglyceride transfer protein)
- P4HB (prolyl 4-hydroxylase subunit beta)
- PLB1 (phospholipase B1)
- PNLIP (pancreatic lipase)
- PNLIPRP1 (pancreatic lipase related protein 1)
- PNLIPRP2 (pancreatic lipase related protein 2 (gene/pseudogene))
- PNPLA3 (patatin like domain 3, 1-acylglycerol-3-phosphate O-acyltransferase)
- PNPLA4 (patatin like domain 4, phospholipase and triacylglycerol lipase)
- SLC27A1 (solute carrier family 27 member 1)

Gene list: TG(24:1(15Z)/22:0/22:5(7Z,10Z,13Z,16Z,19Z))
Link: http://www.hmdb.ca/metabolites/HMDB52010
